microphthalmia, Lenz type
Homo sapiens, GenCC gene-disease validity submissions

Identifier: MONDO:0018924

Genes (2):
- BCOR (BCL6 corepressor): supportive (x-linked, Orphanet) PMID:15004558 PMID:20301694
- NAA10 (N-alpha-acetyltransferase 10, NatA catalytic subunit): supportive (x-linked, Orphanet) PMID:24431331
